# PMC7668098-pnas.2011884117.sd12.xlsx-upregulated DE genes-GABA RNA Hu-up-DE Genes

Organism: Homo sapiens
Source: Enrichr library Rummagene signatures
Set type: gene sets mined from supplementary tables of open-access papers
Resource: https://rummagene.com/

Labelled up (429):
RENBP, GLYCTK, SHISA5, NOXA1, PFDN5, STK31, JPT2, GGT2P, TSPAN17, MLXIPL, CPNE8, ERI2, RWDD3, ACD, TIMELESS, DCAF4L1, SLX4IP, MST1, MRPS18C, ARID3B, CDK18, BDH1, CNBD2, FREM2, PNKP,
TPD52L2, SPA17, IQCN, MST1L, SPATA17, TBCK, GSDME, ALDH1A3, TRPC6, IQGAP2, H3C15, SLIRP, SRSF8, SUSD1, CCDC171, GLB1L3, IGSF10, GPAT2, FBXO44, SLC12A1, RSPO3, CA2, TACC3, ALS2CL, NMU,
IFT27, RNF123, RSKR, CLDN4, DPH7, KLHL35, IMP4, CYP4X1, ENPP3, PAQR7, NSUN6, FGF17, TRIM16L, PLA2G4A, SYNPO2, SHC4, RIMBP3C, SPATA7, NRBP2, TBX3, ZNF667, MSTO1, COL6A1, DDA1, TRIM69,
ZNF768, MIX23, CCDC24, LSS, FAM110C, BRD1, AQP7P3, LMOD3, RTEL1, ZNF880, JRK, PCDH11Y, SNAI2, ULK3, AHI1, CCDC62, ALDH1L2, ESR2, DCAF4, PCDH7, LPAR3, AQP7, SH3BP2, CYP26A1, WDR6,
GBP3, PDCD7, TXNDC12, CIRBP, GYPA, TMEM175, KIAA0040, CTBS, ADAM20, SERPING1, PCCB, ZNF518B, TIMM29, MLST8, CCDC78, LAPTM5, H3C13, SUOX, RIMBP3B, CCDC125, PDLIM5, UAP1L1, MOK, SDR39U1, H3C14,
ZIC1, GCA, CDC42SE1, SULT1A1, ANKRD49, ASTE1, RFC5, LRIT3, PENK, DNAI4, RIC3, FGF7, CDCA7, SHISA7, KPNA2, PRR5, GGTLC3, CSAD, CELF1, GGTLC2, ADAMTS20, RIMBP3, RBM48, PCDHA4, GBP2,
MRI1, SLFN13, BET1L, SGCZ, PHYKPL, ENGASE, OCLN, ZFP62, TC2N, RNF103-CHMP3, NAA10, RABIF, MSH4, REX1BD, NLRP3, APEX1, DRC2, RNF181, BOLA2, STING1, ITK, FLT3, HLA-DMA, UGGT2, EDNRA,
NR1H3, DLL4, POLR2J3, SPTSSB, PUS7L, MRPS25, NIT1, ADAM12, CD200R1L, LYSMD4, PPM1M, TNXB, IFI44, TRIM16, PCDHA8, PISD, SPSB2, ASNS, MORN3, POLR2J, CAT, KCNJ5, UNC119, PCDHA6, HYDIN,
IGFLR1, SLC27A3, TBC1D12, TRMT9B, CKAP4, NUDT22, FBLN1, RRP7BP, STAG3, SYCE1, PIGL, ARHGAP15, NAGK, ODF2L, NFYB, IL16, STYXL1, HDDC2, CHRD, GGTLC1, LPXN, ITGA1, SLC16A4, ENTR1, C1S,
METTL26, ZNF276, GARIN1A, KYAT3, TEKT3, ARHGEF28, SIDT1, TAC3, LRRC36, ACCS, GMIP, RAD52, ATP5PF, CEP43, GYPE, TMEM232, MRAP2, MZF1, KIZ, SLFN11, SPESP1, SLC26A8, PTPN18, MNMIP1, ITPRID2,
CDCA7L, COA6, PTGES3L, ANKRD7, BOLA2B, ZMAT4, MMP17, DCAF4L2, CYTH2, PLG, SULT1A4, SIGMAR1, PCSK7, SGSH, WFDC2, ACKR3, UPP2, CRISPLD1, HBEGF, TOGARAM2, ZNF670, IL13RA2, CMC1, AGPAT4, SDR16C5,
PTGER3, MTX1, ENDOV, DCN, FAM221A, SULT1A3, SMIM17, ARF3, CYFIP1, RBM47, RSPH1, SRGAP2, CHMP3, DPM2, PLEKHM1, AHR, CCNA1, LPAR2, PIGO, CAPN2, ACAD10, TMEM138, POLR2J2, SSR3, SSH3,
PCDH11X, CENPW, THBS4, SLC17A8, AP4M1, GYPB, TDRD9, WNT2, GNRHR, EPB41L5, ZGRF1, LYN, CMYA5, TTC9B, TMEM116, CYP2C9, GGT3P, TBX15, CRYBG1, PYROXD1, GGT1, FSTL3, CD24, KNTC1, COQ5,
NDUFS5, EGF, WHR1, QPCTL, ATP5MC2, ZNF593, TMEM120B, ADPGK, DNALI1, ATF7IP2, CCDC170, ASPDH, F2RL2, CA13, AP1S3, DNAH6, DELE1, CUBN, PLPP5, NAT14, TMEM91, ARSG, UPP1, CYP2C19, POLE,
AQP7B, RPS29, CREG1, CERS5, LRP2BP, SHC1, MGMT, INSYN2B, SF3A2, ACAD11, PRC1, MRPL23, ETFDH, HSD17B7, GPR61, RBBP8, STARD4, ACADVL, CZIB, TPM2, PCDHB12, GRAMD2B, TRIM50, MAP3K7CL, MTERF4,
PLEKHG2, SMIM29, RHPN1, PCDHB11, FN3K, EFHC1, FFAR4, CSPG4, CD200R1, SLC12A8, ZNF879, GBP1, BAHCC1, MELTF, MAN2B2, URB1, COX7A2L, FZD3, PCARE, HEATR4, RRP7A, COL11A2, SLC10A7, PIWIL4, NKAPL,
LRRC75B, TNXA, MORN1, CMTM8, TRPA1, RNASEH2C, TUBE1, SHC2, CC2D1A, PHC1, TNFAIP2, NARF, SULT1A2, METTL17, PDP2, DYNLT5, ZFAND2B, DNAH2, NPM2, CYP2C18, MTMR11, KDM5D, ZBBX, CENPT, UVSSA,
ZNF319, FAM193B, BRME1, MICAL1

Study: PMC7668098
